Organism: Homo sapiens
Source: miEAA, GO Annotations indirect mature

microRNAs (93):
- hsa-let-7d-5p
- hsa-miR-101-3p
- hsa-miR-1206
- hsa-miR-1226-3p
- hsa-miR-1231
- hsa-miR-1246
- hsa-miR-1267
- hsa-miR-1277-5p
- hsa-miR-128-3p
- hsa-miR-1292-5p
- hsa-miR-137-3p
- hsa-miR-144-3p
- hsa-miR-148a-5p
- hsa-miR-183-5p
- hsa-miR-190a-3p
- hsa-miR-200b-3p
- hsa-miR-200c-3p
- hsa-miR-204-5p
- hsa-miR-206
- hsa-miR-211-5p
- hsa-miR-22-3p
- hsa-miR-24-1-5p
- hsa-miR-24-2-5p
- hsa-miR-2681-5p
- hsa-miR-3074-3p
- hsa-miR-3128
- hsa-miR-3129-3p
- hsa-miR-3149
- hsa-miR-3201
- hsa-miR-339-3p
- hsa-miR-33a-3p
- hsa-miR-3613-3p
- hsa-miR-3658
- hsa-miR-3667-3p
- hsa-miR-3668
- hsa-miR-376a-2-5p
- hsa-miR-3935
- hsa-miR-429
- hsa-miR-4318
- hsa-miR-4329
- hsa-miR-4422
- hsa-miR-4470
- hsa-miR-4471
- hsa-miR-449b-3p
- hsa-miR-4524a-3p
- hsa-miR-4668-5p
- hsa-miR-4693-5p
- hsa-miR-4711-3p
- hsa-miR-4720-5p
- hsa-miR-4735-5p
- hsa-miR-4755-5p
- hsa-miR-4768-5p
- hsa-miR-4775
- hsa-miR-4791
- hsa-miR-4799-3p
- hsa-miR-5004-5p
- hsa-miR-5006-3p
- hsa-miR-5011-5p
- hsa-miR-5088-3p
- hsa-miR-511-5p
- hsa-miR-5583-5p
- hsa-miR-5585-3p
- hsa-miR-5588-5p
- hsa-miR-5591-3p
- hsa-miR-561-3p
- hsa-miR-568
- hsa-miR-5708
- hsa-miR-590-3p
- hsa-miR-623
- hsa-miR-642b-5p
- hsa-miR-646
- hsa-miR-6505-5p
- hsa-miR-6516-3p
- hsa-miR-653-5p
- hsa-miR-6758-3p
- hsa-miR-6771-3p
- hsa-miR-6780a-3p
- hsa-miR-6807-5p
- hsa-miR-6809-3p
- hsa-miR-6833-3p
- hsa-miR-6835-3p
- hsa-miR-6845-3p
- hsa-miR-6868-5p
- hsa-miR-6873-3p
- hsa-miR-6881-3p
- hsa-miR-7111-3p
- hsa-miR-8059
- hsa-miR-8068
- hsa-miR-8076
- hsa-miR-8084
- hsa-miR-877-3p
- hsa-miR-892a
- hsa-miR-95-5p

microRNA set: sinoatrial node cell development (GO:0060931)
